TG(22:0/22:5(4Z,7Z,10Z,13Z,16Z)/22:4(7Z,10Z,13Z,16Z))
Homo sapiens, Harmonizome dataset HMDB Metabolites of Enzymes

Link: http://www.hmdb.ca/metabolites/HMDB46822
Set type: metabolite
Association: protein-metabolite associations by manual literature curation
Measurement: association by literature curation

Genes (34):
- APOA1 (apolipoprotein A1)
- APOA4 (apolipoprotein A4)
- APOA5 (apolipoprotein A5)
- APOB (apolipoprotein B)
- APOC3 (apolipoprotein C3)
- APOE (apolipoprotein E)
- CD36 (CD36 molecule (CD36 blood group))
- CEL (carboxyl ester lipase)
- CES1 (carboxylesterase 1)
- CETP (cholesteryl ester transfer protein)
- CPT1A (carnitine palmitoyltransferase 1A)
- CPT1B (carnitine palmitoyltransferase 1B)
- CPT2 (carnitine palmitoyltransferase 2)
- DGAT1 (diacylglycerol O-acyltransferase 1)
- DGAT2 (diacylglycerol O-acyltransferase 2)
- LIPA (lipase A, lysosomal acid type)
- LIPC (lipase C, hepatic type)
- LIPE (lipase E, hormone sensitive type)
- LIPF (lipase F, gastric type)
- LIPG (lipase G, endothelial type)
- LPL (lipoprotein lipase)
- MGLL (monoglyceride lipase)
- MOGAT1 (monoacylglycerol O-acyltransferase 1)
- MOGAT2 (monoacylglycerol O-acyltransferase 2)
- MOGAT3 (monoacylglycerol O-acyltransferase 3)
- MTTP (microsomal triglyceride transfer protein)
- P4HB (prolyl 4-hydroxylase subunit beta)
- PLB1 (phospholipase B1)
- PNLIP (pancreatic lipase)
- PNLIPRP1 (pancreatic lipase related protein 1)
- PNLIPRP2 (pancreatic lipase related protein 2 (gene/pseudogene))
- PNPLA3 (patatin like domain 3, 1-acylglycerol-3-phosphate O-acyltransferase)
- PNPLA4 (patatin like domain 4, phospholipase and triacylglycerol lipase)
- SLC27A1 (solute carrier family 27 member 1)
